PMC10246827-pone.0286422.s003.xlsx-Venn-Flag-Supplementary Table 3 The 741 Unique Proteins Pulled Down By LINC00665 18Aa In U2OS Cells
Homo sapiens, Enrichr library Rummagene signatures

Study: PMC10246827
Set type: gene sets mined from supplementary tables of open-access papers
Resource: https://rummagene.com/

Labelled down (744):
AACS, AAR2, AASDHPPT, ABCB10, ABI2, ABRAXAS2, ACOT13, ACOX1, ACSF3, ACTR10, ACTR6, ADD3, ADNP, ADO, AGAP3, AGO1, AGO2, AGO3, AGRN, AK6, AKAP1, AKR1B1, AKR1C1, AKR1C2, AKR1C3,
AKR1C4, AKR7A2, AKR7A3, AKR7L, ALDH16A1, ALDH1A2, ALG5, ALKBH4, ANAPC7, ANKHD1, ANKHD1-EIF4EBP3, ANKRD44, AP1M1, APOOL, ARAP1, ARFGAP1, ARFGAP3, ARHGAP21, ARID1A, ARID1B, ASCC2, ASNS, ATP1B1, ATP2B1, ATP5MK,
ATP6AP2, ATP6V0D1, ATP6V1C1, ATP6V1G1, ATP6V1H, ATP9A, ATRX, ATXN2, AURKA, AXL, B2M, B4GALT7, BAG1, BAG3, BAZ1B, BCKDK, BCL7C, BRAT1, BUD23, BYSL, CAMK2B, CAMK2D, CAPNS1, CARHSP1, CARM1,
CARS1, CASP9, CBR4, CBX8, CC2D1B, CCDC86, CCDC9B, CCNB1, CCNK, CCNT1, CD9, CDC16, CDC27, CDK13, CDK5, CDK5RAP1, CDK8, CDV3, CETN2, CFAP20, CHAMP1, CHERP, CHTF18, CIAPIN1, CIRBP,
CKMT1A, CKMT1B, CLN6, CLP1, CMAS, CMTR1, CNBP, CNOT9, COA3, COG1, COG5, COG7, COIL, COL12A1, COMTD1, COPG2, COPS5, COPS6, COPS7A, COPZ1, COX6C, COX7A2, COX7A2P2, COX7B, COXFA4,
CPD, CPOX, CPSF2, CPSF3, CREB1, CRKL, CRYZ, CSPG4, CSTB, CSTF1, CSTF3, CTDP1, CTSB, CWF19L1, CYFIP2, DAP3, DBNL, DBR1, DCAF7, DCAF8, DCPS, DCTN2, DCTN4, DCTN6, DDX20,
DDX23, DDX28, DDX41, DECR2, DENND3, DENND4C, DENR, DERA, DFFA, DGKB, DHTKD1, DHX36, DHX38, DHX8, DIMT1, DIS3, DNAJC3, DNAJC7, DNMT1, DNPEP, DNTTIP1, DPF2, DPM1, DPP3, DPP9,
DROSHA, ECE1, ECHDC1, ECSIT, EED, EHD3, EIF2B1, EIF2B5, EIF3C, EIF3CL, EIF3J, EIF3M, EIF4A2, EIF4E2, ELAVL3, ELOC, ELP2, ELP3, EMC3, ENAM, ENO2, ENPP1, EP300, ERAP1, ERCC2,
ERGIC2, ERGIC3, ERH, ESD, EXOC2, EXOC4, EXOSC7, EXOSC9, FADS2, FAM120B, FAM162A, FAM91A1, FANCI, FAR1, FARS2, FASTKD3, FBN1, FBXO22, FDXR, FHL2, FOCAD, FOXRED1, FSTL4, FTO, FYTTD1,
GADD45GIP1, GBP1, GBP2, GBP3, GCAT, GEMIN4, GFM1, GGCX, GIGYF1, GIPC3, GLO1, GLS, GNS, GPAA1, GPKOW, GRPEL1, GSS, GTF2F2, GTF2H2, GTF2H2C, GTF2H2C_2, GTF2IRD1, GTF3C4, GTF3C5, GTPBP1,
GTPBP10, H1-1, H2AC21, H3-3A, H3-5, HABP4, HAUS6, HAX1, HDAC2, HEATR3, HELZ2, HIBADH, HIBCH, HIGD1A, HIP1R, HJV, HMBS, HMGN1, HMOX2, HNRNPLL, HSD17B8, HSPA14, HSPG2, HTRA2, IFI44L,
IKBIP, ILKAP, IMP3, IMPA1, IMPDH1, INPP1, INTS13, INTS3, IPO11, IPO4, IQGAP3, IRF2BP1, IRS2, IST1, ISY1, ISY1-RAB43, ITGA5, ITGAV, ITPR2, ITPRIP, IVNS1ABP, JPH1, JUNB, KCMF1, KCNN4,
KDM3B, KIAA1217, KIF15, KIF4A, KIF4B, KIF5C, KLC1, KLC4, KLF5, KPNA1, KRAS, KRT73, KRT85, KTI12, KYAT3, L2HGDH, LAMB3, LARP4B, LCMT1, LDB1, LDLR, LEMD2, LEMD3, LENG9, LEO1,
LIMS1, LIPA, LMF2, LPL, LRP10, LRRC40, LRRC41, LSM14B, LTV1, MAP1B, MAPRE2, MARS2, MBD2, MCCC1, MCMBP, MDN1, ME2, MECR, MEPCE, METTL17, METTL3, MFAP1, MICU2, MID1, MINK1,
MKRN2, MOCOS, MON2, MPG, MRPL15, MRPL17, MRPL20, MRPL32, MRPL38, MRPL39, MRPL44, MRPL47, MRPL48, MRPL9, MRPS11, MRPS14, MRPS24, MRPS26, MRPS30, MRPS31, MRPS35, MSTO1, MTARC1, MTCH1, MTHFD2,
MTMR1, MTR, MYCBP2, MYH14, NAA25, NAA50, NAE1, NCAPG2, NCDN, NCOA5, NCOR1, NDUFA9, NDUFAF7, NDUFB9, NDUFS4, NECAB3, NEK9, NELFCD, NELFE, NEU1, NFKB2, NFX1, NIFK, NIPBL, NIT2,
NKRF, NMD3, NMRAL1, NOP10, NOP16, NOSIP, NPR1, NPR3, NT5C2, NTHL1, NUBPL, NUDCD1, NUDT16L1, NUDT21, NUDT4, NUMB, NUP35, NUP43, NUSAP1, OBSL1, OCIAD1, OPA1, ORC2, ORC3, OS9,
OSBPL8, OSGEP, OTUD4, OXA1L, P3H4, PAF1, PAFAH1B3, PAK2, PANK4, PAPSS2, PARP14, PARP4, PATL1, PBDC1, PBX1, PBX3, PCLAF, PCNP, PDCD10, PDE8B, PDF, PDK4, PECR, PEX3, PFKFB3,
PFKFB4, PGM5, PGS1, PHF3, PHKG2, PI4KA, PIP5K1A, PKN3, PLCB3, PLD1, PLEKHA2, PLIN3, PLK1, PNPLA6, POGZ, POLDIP2, POLM, POLR1E, POLR2C, POLRMT, POM121, POM121B, POM121C, POP7, PPHLN1,
PPIL1, PPIP5K2, PPM1A, PPM1B, PPP1CC, PPP1R10, PPP6C, PREB, PRIM1, PRIM2, PRKCI, PRKD2, PRKRA, PRMT3, PRPF31, PRPS1, PRPSAP2, PRRC2A, PRRC2B, PRSS1, PRSS2, PRSS3, PRSS3P2, PSMB4, PSMG2,
PTBP2, PTCD1, PTGES3, PTGS2, PTPN12, PTPN23, PTRH2, PTS, PUM1, PUS1, PXDN, PYM1, RAB11B, RAB12, RAB31, RAB3GAP1, RAB3GAP2, RAC2, RAD23B, RAMAC, RAMACL, RANBP6, RANBP9, RAP1B, RAP1BL,
RAP2B, RBBP4, RBBP5, RBM12, RBM12B, RBM17, RBM22, RBM33, RBM42, RBM5, RBM6, RBMS1, RBMS2, RBMX, RC3H1, RCN2, RDH13, RDH14, RECQL4, RELA, RHOC, RIC8A, RIOK1, RIT1, RMDN1,
RMI1, RNF20, RNF25, RNMT, RNPS1, RPA2, RPA3, RPL36A, RPL36AL, RPP25, RPP25L, RPS6KA2, RPS6KA3, RPUSD3, RRP8, RRP9, RRS1, RTF1, RUFY1, RXRB, SACK1B, SACK1D, SBF1, SCAF11, SCAF4,
SCAF8, SDF2L1, SDR39U1, SEC23IP, SEC24A, SEC24B, SELENOH, SEPTIN10, SGPL1, SHFL, SHROOM2, SIL1, SLAIN2, SLC25A4, SLC35B2, SLC39A7, SLCO4A1, SLU7, SMARCA4, SMARCB1, SMARCC2, SMARCD1, SMARCD2, SMARCE1, SMN1,
SMN2, SMOC1, SMPD4, SNRPC, SNX2, SNX9, SP3, SPATS2L, SPEN, SPNS1, SQSTM1, SRCAP, SRGAP2, SRP9, SRPRB, SRSF10, SRSF5, SRSF9, STAU2, STEAP4, STK38, STK38L, STX17, STX5, STXBP2,
SUMO3, SURF1, SYMPK, TAF15, TAF4, TANC1, TBC1D15, TBC1D5, TBCA, TDRD3, TEAD1, TEDC1, TENT5A, TFAP2B, TFB2M, TGFBI, THEM6, THOC1, THOC2, THOC3, THOC5, THYN1, TIA1, TIPRL, TJP1,
TMED4, TMEM106B, TMEM201, TMEM223, TMEM62, TMEM70, TMX3, TNFAIP2, TNFAIP3, TNRC6A, TNRC6B, TOM1, TOP2B, TP53BP1, TPD52, TRA2A, TRAF2, TRAF4, TRAPPC3, TRAPPC5, TRIM14, TRIM24, TRIR, TRMT1L, TRMT5,
TRRAP, TSC2, TSLIG3A, TSR1, TSR3, TTC1, TTI1, TUBA1C, TUBB2A, TUBB3, TUBGCP3, TUSC3, UACA, UBA5, UBE2E1, UBE2I, UBE2N, UBE2NL, UBIAD1, UBR5, UCK2, UFD1, ULBP1, ULBP2, ULBP3,
USP10, USP15, USP19, VAC14, VAMP3, VAMP8, VPS33A, VPS50, VWA8, WASF2, WBP4, WDR3, WDR33, WDR36, WDR4, WDR5, WDR74, WDR76, WIZ, WLS, WNK1, WRNIP1, WTAP, YIF1B, YIPF5,
YLPM1, YTHDC1, YTHDF2, ZC3H13, ZC3H15, ZFC3H1, ZMYM4, ZNF219, ZNF24, ZNF326, ZNF346, ZNF629, ZNF638, ZNF787, ZNFX1, ZNHIT1, ZNHIT2, ZRANB2, ZW10
